Organism: Mus musculus
Source: Gene Ontology annotations
Aspect: biological process
Evidence codes: IBA biological aspect of ancestor; IEA electronic annotation; IMP mutant phenotype; ISO sequence orthology

Genes annotated directly (5):
- Adipoq (adiponectin, C1Q and collagen domain containing): acts upstream of or within, IMP PMID:12068289
- Ppard (peroxisome proliferator activator receptor delta): involved in, IBA
- Ghsr (growth hormone secretagogue receptor): involved in, ISO; IEA
- Pparg (peroxisome proliferator activated receptor gamma): involved in, IBA
- Ppara (peroxisome proliferator activated receptor alpha): involved in, IBA

Further genes annotated to more specific terms (49):
Abcd1 Abcd2 Acsl5 Agt Akt2 Anxa1 Apoa4 Apoa5 Apoc2 Avp Avpr1a C1qtnf2 Cd74 Cpt1a Dgat1 Edn1 Edn2 Elovl5 Fabp1 Gdf15 Gpihbp1 Hnf4a Il1b Irs1 Irs2
Kat2b Klhl25 Lpgat1 Mapk9 Mid1ip1 Mlxipl Mlycd Mtln Nr1h2 Nr1h3 Nucb2 Obp2a Pla2g3 Pla2g4a Plaa Plin3 Plin5 Ppargc1a Ptgs2 Rgn Sirt2 Slc45a3 Srebf1 Twist1

GO term: positive regulation of fatty acid metabolic process
Any process that activates or increases the frequency, rate or extent of the chemical reactions and pathways involving fatty acids.
Identifier: GO:0045923
Synonyms: positive regulation of fatty acid metabolism; up regulation of fatty acid metabolic process; up-regulation of fatty acid metabolic process; upregulation of fatty acid metabolic process
Parent terms: is a regulation of fatty acid metabolic process; is a positive regulation of lipid metabolic process; is a positive regulation of small molecule metabolic process
Regulates: positively regulates fatty acid metabolic process
Child terms with annotated genes: positive regulation of fatty acid biosynthetic process (31); positive regulation of fatty acid oxidation (23)
